# Staphylococcus aureus infection

Organism: Homo sapiens
Source: miEAA, KEGG mature

microRNAs (472):
hsa-let-7a-5p, hsa-let-7b-5p, hsa-let-7c-5p, hsa-let-7d-5p, hsa-let-7e-5p, hsa-let-7f-5p, hsa-let-7g-5p, hsa-let-7i-5p, hsa-miR-103a-2-5p, hsa-miR-106a-5p, hsa-miR-106b-5p, hsa-miR-10a-5p, hsa-miR-1200, hsa-miR-122-3p, hsa-miR-122-5p, hsa-miR-1224-3p, hsa-miR-1224-5p, hsa-miR-1227-3p, hsa-miR-1228-3p, hsa-miR-1229-3p, hsa-miR-1238-5p, hsa-miR-124-3p, hsa-miR-124-5p, hsa-miR-1247-3p, hsa-miR-1248,
hsa-miR-1250-3p, hsa-miR-1253, hsa-miR-1255a, hsa-miR-1255b-5p, hsa-miR-1256, hsa-miR-125a-3p, hsa-miR-125a-5p, hsa-miR-125b-2-3p, hsa-miR-1260a, hsa-miR-1260b, hsa-miR-1268a, hsa-miR-1268b, hsa-miR-127-5p, hsa-miR-1273c, hsa-miR-1273h-5p, hsa-miR-128-3p, hsa-miR-1281, hsa-miR-1285-3p, hsa-miR-129-5p, hsa-miR-1297, hsa-miR-1304-3p, hsa-miR-1304-5p, hsa-miR-1305, hsa-miR-1306-5p, hsa-miR-1307-3p,
hsa-miR-130b-5p, hsa-miR-136-5p, hsa-miR-141-5p, hsa-miR-142-3p, hsa-miR-144-3p, hsa-miR-146a-3p, hsa-miR-146a-5p, hsa-miR-1470, hsa-miR-148a-5p, hsa-miR-148b-3p, hsa-miR-149-3p, hsa-miR-149-5p, hsa-miR-153-5p, hsa-miR-155-5p, hsa-miR-15a-5p, hsa-miR-15b-5p, hsa-miR-16-5p, hsa-miR-17-3p, hsa-miR-17-5p, hsa-miR-181a-5p, hsa-miR-1827, hsa-miR-186-3p, hsa-miR-188-3p, hsa-miR-188-5p, hsa-miR-18a-5p,
hsa-miR-1914-3p, hsa-miR-1915-3p, hsa-miR-193b-3p, hsa-miR-194-5p, hsa-miR-195-5p, hsa-miR-197-3p, hsa-miR-1976, hsa-miR-19a-3p, hsa-miR-202-3p, hsa-miR-202-5p, hsa-miR-204-5p, hsa-miR-208a-5p, hsa-miR-208b-5p, hsa-miR-20a-5p, hsa-miR-20b-5p, hsa-miR-21-5p, hsa-miR-210-5p, hsa-miR-211-5p, hsa-miR-2117, hsa-miR-212-5p, hsa-miR-216a-3p, hsa-miR-216a-5p, hsa-miR-216b-5p, hsa-miR-219b-3p, hsa-miR-22-5p,
hsa-miR-221-3p, hsa-miR-221-5p, hsa-miR-222-3p, hsa-miR-2276-3p, hsa-miR-2277-3p, hsa-miR-24-3p, hsa-miR-2467-5p, hsa-miR-25-5p, hsa-miR-26a-5p, hsa-miR-26b-3p, hsa-miR-26b-5p, hsa-miR-27a-3p, hsa-miR-27b-3p, hsa-miR-296-3p, hsa-miR-29a-3p, hsa-miR-29b-2-5p, hsa-miR-29b-3p, hsa-miR-29c-3p, hsa-miR-301a-5p, hsa-miR-301b-5p, hsa-miR-302f, hsa-miR-3074-5p, hsa-miR-30b-3p, hsa-miR-30c-1-3p, hsa-miR-30c-2-3p,
hsa-miR-31-5p, hsa-miR-3117-5p, hsa-miR-3119, hsa-miR-3135b, hsa-miR-3140-5p, hsa-miR-3148, hsa-miR-3156-3p, hsa-miR-3157-5p, hsa-miR-3160-3p, hsa-miR-3173-3p, hsa-miR-3183, hsa-miR-3184-5p, hsa-miR-3186-3p, hsa-miR-3187-3p, hsa-miR-3187-5p, hsa-miR-3188, hsa-miR-3189-3p, hsa-miR-3191-5p, hsa-miR-3192-3p, hsa-miR-3192-5p, hsa-miR-3199, hsa-miR-32-5p, hsa-miR-3202, hsa-miR-320e, hsa-miR-324-3p,
hsa-miR-326, hsa-miR-329-3p, hsa-miR-330-5p, hsa-miR-335-3p, hsa-miR-335-5p, hsa-miR-337-3p, hsa-miR-340-3p, hsa-miR-342-3p, hsa-miR-34a-5p, hsa-miR-3609, hsa-miR-362-3p, hsa-miR-3658, hsa-miR-365a-5p, hsa-miR-365b-5p, hsa-miR-3663-5p, hsa-miR-3672, hsa-miR-3681-3p, hsa-miR-3683, hsa-miR-3689a-3p, hsa-miR-3689b-3p, hsa-miR-3689c, hsa-miR-3689d, hsa-miR-3692-3p, hsa-miR-371a-5p, hsa-miR-371b-5p,
hsa-miR-372-5p, hsa-miR-373-5p, hsa-miR-377-5p, hsa-miR-378a-5p, hsa-miR-378g, hsa-miR-382-3p, hsa-miR-383-3p, hsa-miR-3912-3p, hsa-miR-3915, hsa-miR-3921, hsa-miR-3925-5p, hsa-miR-3927-3p, hsa-miR-3927-5p, hsa-miR-3928-3p, hsa-miR-3928-5p, hsa-miR-3929, hsa-miR-3934-5p, hsa-miR-3941, hsa-miR-3975, hsa-miR-3978, hsa-miR-409-3p, hsa-miR-423-5p, hsa-miR-424-5p, hsa-miR-4251, hsa-miR-4252,
hsa-miR-4263, hsa-miR-4273, hsa-miR-4275, hsa-miR-4279, hsa-miR-4284, hsa-miR-4286, hsa-miR-4287, hsa-miR-4292, hsa-miR-4293, hsa-miR-4301, hsa-miR-4308, hsa-miR-4311, hsa-miR-4314, hsa-miR-4324, hsa-miR-4329, hsa-miR-4427, hsa-miR-4428, hsa-miR-4432, hsa-miR-4434, hsa-miR-4435, hsa-miR-4438, hsa-miR-4458, hsa-miR-4463, hsa-miR-4465, hsa-miR-4469,
hsa-miR-4478, hsa-miR-4481, hsa-miR-4485-5p, hsa-miR-4486, hsa-miR-4487, hsa-miR-4490, hsa-miR-4494, hsa-miR-4496, hsa-miR-4500, hsa-miR-4502, hsa-miR-450a-5p, hsa-miR-4511, hsa-miR-4516, hsa-miR-4522, hsa-miR-4531, hsa-miR-4533, hsa-miR-4537, hsa-miR-455-3p, hsa-miR-4635, hsa-miR-4638-5p, hsa-miR-4640-5p, hsa-miR-4643, hsa-miR-4645-5p, hsa-miR-4649-3p, hsa-miR-4649-5p,
hsa-miR-4650-3p, hsa-miR-4653-5p, hsa-miR-4659a-3p, hsa-miR-4659b-3p, hsa-miR-466, hsa-miR-4667-3p, hsa-miR-4673, hsa-miR-4685-3p, hsa-miR-4687-3p, hsa-miR-4689, hsa-miR-4690-3p, hsa-miR-4695-3p, hsa-miR-4696, hsa-miR-4701-5p, hsa-miR-4716-5p, hsa-miR-4722-3p, hsa-miR-4722-5p, hsa-miR-4723-3p, hsa-miR-4726-3p, hsa-miR-4726-5p, hsa-miR-4728-5p, hsa-miR-4745-5p, hsa-miR-4753-3p, hsa-miR-4755-3p, hsa-miR-4755-5p,
hsa-miR-4757-5p, hsa-miR-4758-5p, hsa-miR-4762-3p, hsa-miR-4764-3p, hsa-miR-4768-3p, hsa-miR-4768-5p, hsa-miR-4772-3p, hsa-miR-4774-5p, hsa-miR-4778-3p, hsa-miR-4780, hsa-miR-4781-3p, hsa-miR-4786-5p, hsa-miR-4789-3p, hsa-miR-4793-3p, hsa-miR-4796-3p, hsa-miR-4804-3p, hsa-miR-483-3p, hsa-miR-485-5p, hsa-miR-486-5p, hsa-miR-497-3p, hsa-miR-497-5p, hsa-miR-498-5p, hsa-miR-5001-3p, hsa-miR-5006-3p, hsa-miR-5008-5p,
hsa-miR-502-5p, hsa-miR-503-3p, hsa-miR-504-3p, hsa-miR-5088-3p, hsa-miR-511-5p, hsa-miR-512-5p, hsa-miR-513b-3p, hsa-miR-513c-5p, hsa-miR-514a-5p, hsa-miR-514b-5p, hsa-miR-515-5p, hsa-miR-516a-5p, hsa-miR-5186, hsa-miR-5189-5p, hsa-miR-518c-5p, hsa-miR-5193, hsa-miR-5194, hsa-miR-519d-3p, hsa-miR-519e-5p, hsa-miR-526b-3p, hsa-miR-532-3p, hsa-miR-544b, hsa-miR-545-3p, hsa-miR-548ah-5p, hsa-miR-548c-3p,
hsa-miR-548m, hsa-miR-548s, hsa-miR-550b-2-5p, hsa-miR-552-3p, hsa-miR-558, hsa-miR-5584-3p, hsa-miR-562, hsa-miR-5685, hsa-miR-5690, hsa-miR-5692a, hsa-miR-5693, hsa-miR-5696, hsa-miR-5697, hsa-miR-5698, hsa-miR-5703, hsa-miR-572, hsa-miR-576-5p, hsa-miR-579-3p, hsa-miR-588, hsa-miR-589-3p, hsa-miR-589-5p, hsa-miR-603, hsa-miR-6079, hsa-miR-6086, hsa-miR-6089,
hsa-miR-612, hsa-miR-6124, hsa-miR-6134, hsa-miR-616-3p, hsa-miR-616-5p, hsa-miR-619-3p, hsa-miR-623, hsa-miR-627-3p, hsa-miR-640, hsa-miR-6499-3p, hsa-miR-6504-3p, hsa-miR-6508-3p, hsa-miR-6512-3p, hsa-miR-6516-5p, hsa-miR-658, hsa-miR-660-3p, hsa-miR-661, hsa-miR-664b-3p, hsa-miR-665, hsa-miR-6720-5p, hsa-miR-6722-5p, hsa-miR-6727-3p, hsa-miR-6729-3p, hsa-miR-6729-5p, hsa-miR-6732-5p,
hsa-miR-6734-5p, hsa-miR-6738-5p, hsa-miR-6740-3p, hsa-miR-6741-3p, hsa-miR-6744-3p, hsa-miR-6747-3p, hsa-miR-6749-3p, hsa-miR-6761-5p, hsa-miR-6764-3p, hsa-miR-6764-5p, hsa-miR-6765-5p, hsa-miR-6769b-3p, hsa-miR-6770-5p, hsa-miR-6777-3p, hsa-miR-6778-3p, hsa-miR-6779-5p, hsa-miR-6780a-5p, hsa-miR-6780b-3p, hsa-miR-6781-5p, hsa-miR-6785-5p, hsa-miR-6787-3p, hsa-miR-6788-3p, hsa-miR-6788-5p, hsa-miR-6790-3p, hsa-miR-6791-3p,
hsa-miR-6791-5p, hsa-miR-6798-3p, hsa-miR-6799-5p, hsa-miR-6806-3p, hsa-miR-6808-5p, hsa-miR-6809-3p, hsa-miR-6817-3p, hsa-miR-6819-3p, hsa-miR-6821-3p, hsa-miR-6821-5p, hsa-miR-6823-5p, hsa-miR-6824-3p, hsa-miR-6829-3p, hsa-miR-6831-5p, hsa-miR-6832-3p, hsa-miR-6833-3p, hsa-miR-6838-5p, hsa-miR-6846-3p, hsa-miR-6849-3p, hsa-miR-6851-5p, hsa-miR-6858-5p, hsa-miR-6859-3p, hsa-miR-6860, hsa-miR-6864-3p, hsa-miR-6865-3p,
hsa-miR-6866-3p, hsa-miR-6867-3p, hsa-miR-6875-3p, hsa-miR-6877-3p, hsa-miR-6877-5p, hsa-miR-6878-3p, hsa-miR-6880-5p, hsa-miR-6883-5p, hsa-miR-6884-5p, hsa-miR-6889-3p, hsa-miR-6890-3p, hsa-miR-6891-5p, hsa-miR-6893-5p, hsa-miR-7-5p, hsa-miR-7106-5p, hsa-miR-7111-3p, hsa-miR-7113-3p, hsa-miR-7151-3p, hsa-miR-7152-5p, hsa-miR-7156-5p, hsa-miR-7160-5p, hsa-miR-7162-3p, hsa-miR-718, hsa-miR-764, hsa-miR-766-3p,
hsa-miR-769-5p, hsa-miR-7703, hsa-miR-7704, hsa-miR-7843-3p, hsa-miR-7844-5p, hsa-miR-7847-3p, hsa-miR-7851-3p, hsa-miR-7977, hsa-miR-8052, hsa-miR-8073, hsa-miR-8485, hsa-miR-887-5p, hsa-miR-890, hsa-miR-922, hsa-miR-92a-3p, hsa-miR-92b-3p, hsa-miR-93-5p, hsa-miR-939-3p, hsa-miR-940, hsa-miR-942-5p, hsa-miR-944, hsa-miR-98-5p
